Organism: Homo sapiens
Source: ChEA3 tissue library, lymphatic
Content: genes co-expressed with the factor in samples of this tissue

Co-expressed genes (300):
ANTKMT, KRT7, CDC34, TGFBR3L, CENPB, DAPK3, NICOL1, KIFC3, CCDC9B, TGM2, RHBDF1, METRN, LTBR, NR2F6, MGLL, PRKACA, DVL1, ZNF579, PPP1R14B, ATP5F1D, BRI3, GNA11, TMEM151A, KISS1, ECI1,
CRYBB2, SPR, GADD45GIP1, CD151, TRIM8, SHC2, CHCHD10, BOK, ZNF787, SDF4, CEBPB, PAK4, TPGS1, MGAT4B, FAM174C, NOL3, COL18A1, HYI, SLC27A4, NHERF2, C1orf122, ANGPTL4, RAB5IF, TPRN, FAM20C,
YIF1A, ADAM15, AGRN, PAEP, ASPHD1, ANKRD24, MRPL41, DNER, GGCX, FNDC4, CCDC85B, SRXN1, NAGS, SDCBP2, DECR2, CEP170B, ENDOG, NME4, DOHH, AURKAIP1, PIGQ, NRBP2, GRB14, SLC67A1-AS, CDC42EP1,
SQSTM1, HSD17B2, AP2S1, PIERCE1, WDR13, OAF, SHROOM1, EGFL7, RP11-443P15.2, POLR2C, TPSP2, AKR7A2, NOTCH4, DEFB1, HGH1, MSRB1, ADSS1, CTIF, LRP3, GPX1, NSMF, CDIPT, CHRD, CLTB, DOK4,
FBXL21P, MICALL2, DKK1, TNFRSF12A, LCN1, GIPC1, GREM2, RCN3, C1QTNF4, IER5L, ARMC6, KNDC1, CDC42EP5, PRDX6, CTB-96E2.2, MGST1, GCKR, SLC12A7, SLX9, NGEF, TSR3, CPTP, MAP2K2, MMP15, SDS,
SLC17A9, RP11-53M11.5, FOXQ1, YIPF2, ASL, PHPT1, CUEDC1, CRYBB3, UBALD1, GHRHR, KIAA2013, AGPAT2, GPT2, ALPK3, PGAP6, FZD8, MCRIP2, LRRC73, QTRT1, PTDSS2, C8orf82, COMTD1, FBXO17, SALL1, CDH17,
MECR, GS1-21A4.2, PDF, MRPL4, RTL8C, PLCB3, PNKD, PVR, LRFN4, LRRC26, FAHD1, STX10, RIDA, INHA, NCLN, TRIP6, FAM53A, UBTD1, NHSL3, CA5A, TRAF7, C1QTNF12, DNAJC22, RAB11FIP3, PLPPR2,
SLC16A14, MTG2, TAX1BP3, PPDPF, MARCHF2, OR10J6P, EN2, GTF2IRD1, CRACR2B, MUC13, ZNF428, RBM42, PHLDA3, MATN4, SLC25A1, RNH1, VSTM2L, ESAM, SCAMP4, ZNF598, MAP1LC3A, PGP, RP11-390F4.2, OSGIN1, UCN,
ABCB6, DRC4, CDA, MYDGF, SH3RF3, TUBB2A, CYP4F12, DACT2, ABCC6, POR, BOP1, CAMSAP3, CST2, HPD, TMEM161A, SEMA3F, OAT, APOE, HSD3B7, SCAND1, FAM50A, C19orf81, HSF4, TMEM160, PLOD3,
CCNO, IL17RC, ENG, PGF, MAFK, ABCC6P1, ZNF768, IGSF23, MPST, MROH6, MRPL23, MST1, LYPD1, RHOD, IRX3, CLDN5, POLR2L, PRKCSH, NDUFB7, LRRC8A, NPDC1, DAP, RP11-959F10.6, MRPS34, SLC13A5,
ITIH4, ZNF837, GALR3, CCDC177, ENTPD8, SH3GL1, DRC8, SERINC2, MSRB2, S100A16, CTD-2139B15.1, GPT, ISOC2, SGTA, LRRC47, KRT8P18, CYP2C18, SPTSSA, VASN, NNMT, AKR1C3, SLC7A2, GNPTG, CPLX2, BCAR1,
PCK1, MEX3D, TGM3, RXRA, SHARPIN, HGD, TMEM203, PDGFA, ATP1B1, ESRRA, MBD3, ZNF358, RP5-966M1.6, NES, EVA1A, C1orf53, PDE1C, ABHD8, PKDCC, ADAMTS10, PPARGC1A, SLC38A7, CPS1, RILP, ANO7L1

Transcription factor: HES4 (hes family bHLH transcription factor 4)
